Factor: Ahr (aryl hydrocarbon receptor)
Species: Rattus norvegicus
Database: ChIP-Atlas target genes
Method: ChIP-seq peaks within 1 kb of the transcription start site, averaged over public experiments; at most 1,000 genes are listed

Genes ranked by mean peak score (136):
LOC499584 Vezf1 Mtm1 Pla2g12a Cyp1b1 Med15 Nfe2l2 Cyp1a1 Ppp4r3a Dot1l Stat6 Eid1 Slc25a46 Aldh7a1 Nqo1 Hpn Atp6v1b2 Prxl2c Kdm2a Kng2 Kng1 Qng1 Tatdn2 Lekr1 Ubb
Txnl1 Tada1 Slc6a6 Aox3 Jak1 Rtkn Gemin6 Ceacam20 Abcb4 Opa3 Bbs5 Vdac1 Liph Hes1 Zfp292 Calm2 Agfg2 Cpsf6 Ldha Asgr1 Ddx24 Kmt5b Tank Akr7a2 Wdsub1
Dhrsx Slco2b1 Atp6v0d1 Birc6 Pemt Sde2 C9 Gnpnat1 Max Eprs1 Cep295 Atp5f1d Erlin2 Tm6sf2 Net1 Ninj1 Tiparp Cmbl Prps1l3 Pcsk6 Pcmtd2 Rhobtb1 Vtn Cyp2c6 Tfrc
Abcb11 Hsph1 Hipk3 Rab2a Lrrc42 Ift25 Dpy19l3 C3 Sf3b3 Nr0b2 Cog4 St8sia3 Rab10 Pck1 Abhd10 Ube2q1 Klhdc8a Cyp3a23-3a1 Ccno Serpina3m Ndufaf5 Esf1 Hgd Adamtsl4 Neurl3
Aldoa Vapb Leng1 Bnip3l Etnk2 Zfp644 Shmt2 Map2k7 Nrf1 Zfat Mgst1 Bcar3 Kin Hsd17b11 Creg1 Cdc5l Atp5f1c Acsm5 Perp Cpn1 Adck1 Efemp2 Ackr3 Ces1c Phospho1
Nrg1 Cdkn1b Abhd13 Oxa1l Lgals8 Cyp7a1 Icam1 Clcn4 LOC257642 Klf15 Pex2
